Organism: Homo sapiens
Source: Enrichr library Rummagene signatures
Set type: gene sets mined from supplementary tables of open-access papers
Resource: https://rummagene.com/

Labelled up (666):
MSI2, MGAT4A, KDM7A, ERICH6B, EXOSC5, MACROD2, EPB41L2, ITSN1, ENTPD2, DOHH, MYO5A, ENKUR, MRAP, FDX2, EHBP1L1, JPH3, MLLT11, MYOM1, DUSP23, EPB41L3, KMT2D, EGFR, MAGI3, FNBP1L, CRACD,
KLRG1, MRAS, LTK, GNG4, EEA1, IFIH1, MAPK11, IFT172, MFAP3, GLUD2, MUC6, IGSF3, FAM124A, IFITM3, GABRE, KDM6B, HERC1, HPCA, KSR1, MYT1L, IFT140, GRIN2C, IFI27, MUC2, HOXB6,
MYO6, KIF21B, MYH10, FIG4, FHIP1A, LFNG, DST, GAL, DUSP5, ESPNL, LRRIQ3, MCTP2, JAKMIP3, HNF4A, MYO16, H4C5, DRC10, MST1, H2AC8, MARS2, KCND3, JRKL, KDM4B, ENPP1, ELOVL7,
DIPK1A, FRMD3, RETREG1, MKI67, GAS1, GCAT, HELZ, H4C4, IGSF9B, MAGI1, HS6ST3, HUWE1, FAM47E-STBD1, KNTC1, HOXC6, E2F4, MED10, DSEL, FAM168A, MAML2, ERBB3, MATK, HCRTR1, MEGF9, GPRC5C,
DOCK9, FLNB, HNF4G, MRPL12, FOXO6, HEATR5B, EPS8L3, MSMP, FAM184B, H3C15, LYSMD2, H3C13, KIAA0825, LMLN, ELMOD3, MRTFA, KLHL11, FAT1, LY6D, EFCAB10, JAK3, MCMDC2, MYORG, FRMD5, KLF13,
LANCL2, KIFC2, IL15RA, ATOSB, ETFRF1, MRPS34, IFI27L2, MT1X, ECE1, SLC61A1, FAM47E, ETV4, GPR161, H2AC18, MYOF, EIF2S3, NABP1, KIF26B, MANEAL, LIMK2, HOXC13, LGR6, LCN15, ITPR1, DOCK3,
HAUS7, DOP1B, GPRASP2, HGH1, FGF11, H3C14, DUSP4, LRRC2, IRX5, KANTR, KAT6A, LAMA3, IQCN, EDIL3, KIAA1217, MEF2A, MED23, TLNRD1, GGCX, EXOSC4, H4C15, EEF2K, LY6E, LUZP2, HM13,
H2BC13, KIAA0232, KLHL24, FRMD4B, KBTBD3, KIZ, MYO5C, HIVEP2, H2AC19, FAM151B, GARNL3, GPR155, INKA2, KANK2, FOXQ1, ENG, GAB2, JAG1, KAT6B, EVC, LANCL1, MSX1, MAP1B, FKTN, ELP6,
KIF3A, EPHA7, ELF3, L3MBTL3, EPB41, MLST8, MCTP1, GREB1L, EFEMP1, ITSN2, EYA3, HSPG2, KCNJ12, MMD, FN1, MAB21L3, LRFN4, FBN1, IER3, FAM89A, INPP5J, IFI27L1, MTFP1, ETV1, MON2,
ERCC6, DOCK11, IL3RA, FAM114A1, MPHOSPH6, LENG1, LMBRD2, FAM151A, ENDOG, KLF3, NAV2, LTB4R2, IRAK1BP1, HOXB3, EBNA1BP2, GFPT2, DNM3, EFHC1, MICAL3, LDHD, MIDEAS, DRGX, FYCO1, LXN, GREB1,
GCSAM, DOCK8, KIF1B, EDN1, HRH1, LMOD1, DUSP12, KLHL27, GALNT3, KDM4C, FBXO25, KLHDC9, MBOAT2, HTT, FOXN1, GAS2L3, GNG13, IL11RA, FER, RESF1, GPD1, H4C6, FAM13A, GNG7, TNNI3K,
GULP1, GDPD5, GBE1, FLVCR2, GPR173, GRB7, ITPR2, EFCAB5, FOXO4, DOK1, LOXL2, MRPS23, LRRN2, CILK1, PTPRF, ENO2, KATNAL1, KLK1, HDHD3, HOOK3, TMEM131L, CASTOR2, ERC1, BLTP1, DNHD1,
LRBA, KIF16B, HEBP2, GALNT13, LYST, FRMD4A, KIF20B, FABP5P3, FBXL2, KLC4, MYO9B, KCNK15, MYO10, MRPL58, GPR146, MRPS26, HIP1, FBXL4, LRRK2, GPR37, H4C13, CCNQ, KIAA0513, GLS2, HEATR5A,
ECSIT, FUOM, GEMIN7, KALRN, KIF13A, MYO9A, EMP3, MYCL, FHL3, GAB1, LUZP1, EML6, FGD4, MATN2, F11R, GALK1, MYCBP2, GRK3, FPGT, FOXN2, HOXC8, MUC16, KIF13B, HES7, CMKLR2,
ITGAV, KIF14, MYCLP1, KITLG, H4C11, FANK1, GP1BA, H2BC26, H4C1, FBXO32, NAALAD2, DOC2A, DNMT3A, NATD1, MT2A, GOLGB1, LYAR, EGLN3, EDN2, MTLN, ENAH, EVI5, ESRRA, GAR1, MUC5B,
KATNIP, KIFC3, PDK3, MXRA8, MAFF, GAB4, LDLRAD4, FKBP4, KCNRG, ITGA5, FRK, MXI1, JUN, KIDINS220, FOXP1, GNL2, EDAR, HSD17B6, MAN1A2, LCN12, HECTD1, HPS6, MINDY1, MTMR11, MYSM1,
DUSP6, KMT2A, MYO1A, EP400, LRFN3, LRRFIP1, EML1, GNG12, MAP4K4, KREMEN1, MLH3, H4C8, LRP4, EEF1AKMT1, KIAA0319L, HORMAD1, ELL2, MYDGF, FAM209B, MROH1, MGMT, MAP3K7CL, GDF15, AFDN, MPDZ,
EIF2AK3, GLUD1, MTX2, MYO1G, DPH2, MGAT5, MVP, MAST3, IMP4, CASTOR3P, ERCC6L2, FAM50B, ID1, HYPK, MYO18A, MRM1, MAP1A, DOCK1, GNAO1, ITGA1, FPGT-TNNI3K, NIBAN1, MAPK8IP3, KTN1, KIAA1328,
KDM5A, SLC75A1, GPR39, GCC2, GOLGA1, H4C9, HSPA8, FBXO16, FAM209A, N4BP2, FBN2, KLC3, POFUT4, LGALS3BP, DUS1L, MDGA1, BRD10, EIF5AL1, HECTD4, LAMB3, DYNC2H1, FXN, KIAA1958, MIB1, EGR1,
FNDC3B, GPR153, MYH9, HMCN1, HDAC11, BICRAL, IFT80, H4C3, SACK1G, MARCHF6, KLHL3, EIF2S3B, ERN2, KAT2B, KIF27, KLF7, ECE2, LRRC34, MYLK, HECW2, FMO5, H3C2, LCA5L, IGSF1, MSRB2,
MPDU1, LSMEM2, MKRN3, GABRA3, FABP5, KMT2E, FBXO2, EFNA3, KIAA0753, FOXH1, FARP2, ESYT2, MAP2K6, DOCK4, HERC2, DOK7, JMJD4, NAPRT, SLC60A2, KRT16, GRAMD4, H4C12, GRIN1, IGF1, GPR3,
FAM110A, MTUS1, GPR20, LTBP2, MYH8, MPP1, DNAJC10, HSF2BP, DUSP1, MPHOSPH8, DOK3, MORN1, FBXL18, KLHDC7A, ETV5, LBH, DUSP2, ELOVL6, FAM86B1, MEGF6, GPATCH4, DSP, GOLGA4, MTHFR, MLXIPL,
HEXB, FSIP2, KRT81, EFEMP2, MAP1LC3A, MAGIX, MIMS2, FAM86B2, MINAR1, MRTO4, LY6K, FGFR2, GXYLT2, HMBOX1, DYNC1H1, HDAC9, FZD8, INCA1, ICE1, INTS5, FAM229A, MUC5AC, VIRMA, FAM13C, HAP1,
FAM167B, DNAJC18, FGFBP1, DNAJC13, FOSL1, KIF3C, IPO9, EEF2KMT, H2AX, JAK1, H2AC4, KMT2C, KCNJ2, KLF12, LMO1, ENTPD1, LGSN, ITPR3, GLCE, EIF5A, MPV17L2, EPPK1, JMJD1C, L3MBTL1, H4C14,
HOXC11, FAT4, MAP7, LRRC1, GARRE1, HMOX1, FJX1, MRPS2, MAP2K3, MFNG, IQCH, MST1L, FABP3, FNBP1, FUT1, IFT81, GPR17, JAM3, KCNJ18, EGFLAM, ARMCX5-GPRASP2, DZIP3, FCMR, HELZ2, EID3,
H4C2, H4C16, EPHA5, DOP1A, LRATD2, LTBP1, MAOB, DSC3, IFITM1, KCTD21, GMPR, FOXN3, FKRP, HACD4, GAS6, GUCY1A2, LHFPL5, LAMC1, FANCB, MRPL38, SACK1B, MBD5, MRPL1, GPATCH2L, DPYD,
FAM110C, FSIP1, FAM229B, LRP1, IPO4, MACF1, FAM111A, MEOX1, MTCL1, LSM10, MBOAT1, MCRS1, KIAA1671, INSIG2, GINS3, GFI1

Gene list: PMC10131295-CTM2-13-e1235-s006.xls-Up- And Down-Regulated genes-Unnamed 4
Study: PMC10131295
